GO term: aromatic-L-amino-acid decarboxylase activity
Species: Gallus gallus
Database: Gene Ontology annotations
Description: Catalysis of the reaction: L-amino acid + H+ = R-H + CO2.
Identifier: GO:0004058
Parent terms: is a carboxy-lyase activity
Child terms with annotated genes: 5-hydroxy-L-tryptophan decarboxylase activity (1); L-dopa decarboxylase activity (1)
Aspect: molecular function
Evidence codes: IBA biological aspect of ancestor; IEA electronic annotation

Genes annotated directly (1):
- DDC (dopa decarboxylase): enables, IEA; IBA
